# AIDS dysmorphic syndrome

Organism: Homo sapiens
Source: Enrichr library Rare Diseases AutoRIF ARCHS4 Predictions
Set type: genes associated with a disease
Resource: https://amp.pharm.mssm.edu/geneshot/

Genes (200):
ACOD1, ACSL1, ACTR2, ACTR3, ADA2, ADAR, ADGRE2, ADORA2A, ADPRH, AMPD3, AP5B1, AQP9, ARAP1, ARHGAP30, ARHGAP31, ARHGEF11, ARHGEF2, ATP13A3, ATXN7L3, B4GALT5, BACH1, BCL3, C5AR1, CCL3, CCL3L3,
CCR1, CCR5, CCRL2, CD274, CD40, CD68, CEBPB, CH507-9B2.1, CHMP4B, CHST11, CHST15, CMTR1, CTSS, CTSZ, CXCL3, CXCL8, CYTH1, DENND5A, DHX58, DOCK2, DUSP5, EFHD2, EHBP1L1, EHD1, ELF4,
ELL, EMILIN2, EPOP, FAM107B, FBRS, FMNL1, FOSL2, GADD45B, GBP2, GMIP, GNAI2, GPR132, GPR84, GRAMD1A, GRINA, GRN, HCK, HCLS1, HELZ2, HIVEP2, ICAM1, IER3, IFNGR2, IGF2R, IL10,
IL10RA, IL1B, IL1RN, IL27, INSIG1, IRAK2, ISY1-RAB43, ITGAX, KDM6B, KLF13, LACTB, LAMP1, LAPTM5, LCP1, LCP2, LILRB2, LILRB3, LILRB4, LITAF, LYN, MAFG, MAN2B1, MAP2K3, MAPKAPK2, MBD2,
MCL1, MGAT1, MMP19, MOB3C, MPEG1, MSC, MYO1G, MYO9B, N4BP1, NAMPT, NCF2, NFKB1, NFKB2, NFKBIE, NINJ1, NIPAL4, NOD2, NPL, OASL, OGFR, OGFRL1, OSCAR, PELI1, PFKFB3, PI4K2B,
PICALM, PIK3AP1, PIK3R5, PILRA, PIM3, PLAUR, PLEKHM2, PLEKHO2, PPP1R18, PPP1R9B, PPP3R1, PPTC7, PRKCD, PSAP, PTGS2, PTPN1, RAB35, RAB7B, RAPGEF1, RASSF5, RELB, RIPK1, RNF19B, SBNO2, SERPINB2,
SIGLEC1, SIGLEC9, SIRPA, SLAMF1, SLAMF7, SLC15A3, SLC2A6, SMAP2, SMCR8, SOCS1, SOCS3, SOD2, SPI1, SPSB1, SQOR, SRC, STAT5A, STK40, STX11, SUPT6H, TAP1, TFE3, TGFB1, THEMIS2, TICAM1,
TLN1, TLR2, TLR4, TLR8, TMEM127, TNFAIP2, TNFAIP8, TNFRSF1B, TNFSF9, TNIP1, TOM1, TRAF1, TRAF3, TRAPPC10, TRIM25, TRIP10, TRIP12, UPF1, USP12, VASP, WDR1, ZC3H12A, ZDHHC5, ZNF710, ZNFX1
